familial atrial fibrillation
Mus musculus, Alliance of Genome Resources disease annotations

An atrial fibrillation that has material basis in autosomal dominant inheritance of the familial atrial fibrillation (ATFB) genes.

Identifier: DOID:0050650
Synonyms: ATFB; familial atrial fibrillations
Parent terms: is a atrial fibrillation
Child terms with annotated genes: Brugada syndrome 7 (1)
Evidence codes: IEA electronic annotation

Associated genes (15):
- Abcc9 (ATP-binding cassette, sub-family C member 9): implicated via orthology, IEA based on ABCC9 (Hsa)
- Gata5 (GATA binding protein 5): implicated via orthology, IEA based on GATA5 (Hsa)
- Gja5 (gap junction protein, alpha 5): implicated via orthology, IEA based on GJA5 (Hsa)
- Kcna5 (potassium voltage-gated channel, shaker-related subfamily, member 5): implicated via orthology, IEA based on KCNA5 (Hsa)
- Kcne2 (potassium voltage-gated channel, Isk-related subfamily, gene 2): implicated via orthology, IEA based on KCNE2 (Hsa)
- Kcnj2 (potassium inwardly-rectifying channel, subfamily J, member 2): implicated via orthology, IEA based on KCNJ2 (Hsa)
- Kcnq1 (potassium voltage-gated channel, subfamily Q, member 1): implicated via orthology, IEA based on KCNQ1 (Hsa)
- Myl4 (myosin, light polypeptide 4): implicated via orthology, IEA based on MYL4 (Hsa)
- Nkx2-6 (NK2 homeobox 6): implicated via orthology, IEA based on NKX2-6 (Hsa)
- Nppa (natriuretic peptide type A): implicated via orthology, IEA based on NPPA (Hsa)
- Nup155 (nucleoporin 155): implicated via orthology, IEA based on NUP155 (Hsa)
- Scn1b (sodium channel, voltage-gated, type I, beta): implicated via orthology, IEA based on SCN1B (Hsa)
- Scn2b (sodium channel, voltage-gated, type II, beta): implicated via orthology, IEA based on SCN2B (Hsa)
- Scn5a (sodium channel, voltage-gated, type V, alpha): implicated via orthology, IEA based on SCN5A (Hsa)
- Zfhx3 (zinc finger homeobox 3): implicated via orthology, IEA based on ZFHX3 (Hsa)

Further genes annotated to more specific terms (1):
Scn3b
